Disease: kidney disease
Species: Xenopus tropicalis
Database: Alliance of Genome Resources disease annotations
Description: A urinary system disease that is located in the kidney.
Identifier: DOID:557
Synonyms: impaired renal function disease; kidney diseases; KIDNEY DISORDER; KIDNEY DYSFUNCTION; nephropathy; renal disease
Parent terms: is a urinary system disease
Child terms with annotated genes: polyomavirus-associated nephropathy (2); renal fibrosis (91); autosomal dominant tubulointerstitial kidney disease (12); glycogen storage disease X (1); obstructive nephropathy (4); renal hypoplasia (2); congenital anomalies of the kidney and urinary tract (13); multinucleated neurons, anhydramnios, renal dysplasia, cerebellar hypoplasia and hydranencephaly (1); kidney cortex disease (1); hypophosphatemic nephrolithiasis/osteoporosis (4); immunoglobulin light chain amyloidosis (4); autoimmune interstitial lung, joint, and kidney disease (1); neurodevelopmental disorder with microcephaly, cataracts, and renal abnormalities (1); Joubert syndrome 5 (1); Joubert syndrome 6 (2); Joubert syndrome 9 (1); renal hypertension (80); kidney failure (419); nephritis (295); hydronephrosis (12); Hantavirus hemorrhagic fever with renal syndrome (6); nephrosclerosis (5); granulomatosis with polyangiitis (10); nephrogenic diabetes insipidus (12); secondary hyperparathyroidism of renal origin (1); nephrocalcinosis (10); renal osteodystrophy (1); renal agenesis (5); renal artery disease (4); pyelitis (31); renal artery obstruction (2); cystic kidney disease (150); renal tubular transport disease (84); proteinuria (227); nephrolithiasis (43); Glomerular Diseases (244); Kidney Neoplasms (294); Hyperoxaluria (4); Zellweger syndrome (17); diabetes insipidus (20); renal tuberculosis (2); Goodpasture syndrome (37)
Further genes annotated only to more specific terms: 872
Evidence codes: IEA electronic annotation

Associated genes (402):
- abcc3: marker via orthology, IEA based on Abcc3 (Rno)
- ace: implicated via orthology, IEA based on ACE (Hsa), Ace (Rno); IEA based on ACE (Hsa)
- ace2: implicated via orthology, IEA based on ACE2 (Hsa)
- actn1: marker via orthology, IEA based on ACTN1 (Hsa)
- acvr1: marker via orthology, IEA based on Acvr1 (Rno)
- adipoq: marker via orthology, IEA based on ADIPOQ (Hsa)
- adora1: implicated via orthology, IEA based on Adora1 (Rno)
- adra2b: implicated via orthology, IEA based on ADRA2B (Hsa)
- adrb2: implicated via orthology, IEA based on Adrb2 (Rno)
- agt: implicated via orthology, IEA based on AGT (Hsa)
- agtr1: implicated via orthology, IEA based on AGTR1 (Hsa), Agtr1a (Rno)
- agtr2: marker via orthology, IEA based on Agtr2 (Rno)
- agxt: implicated via orthology, IEA based on AGXT (Hsa)
- ahr: implicated via orthology, IEA based on Ahr (Rno)
- ahsg: marker via orthology, IEA based on AHSG (Hsa)
- akr1b1: implicated via orthology, IEA based on AKR1B1 (Hsa) | marker via orthology, IEA based on AKR1B1 (Hsa)
- akt1: marker via orthology, IEA based on AKT1 (Hsa)
- alb: marker via orthology, IEA based on ALB (Hsa), Alb (Rno)
- alox5: marker via orthology, IEA based on Alox5 (Rno)
- alox5ap: implicated via orthology, IEA based on ALOX5AP (Hsa) | marker via orthology, IEA based on Alox5ap (Rno)
- amn (amnion associated transmembrane protein): implicated via orthology, IEA based on Amnionless (Dme)
- apaf1: implicated via orthology, IEA based on Apaf1 (Rno)
- apcs.2: marker via orthology, IEA based on CRP (Hsa) | implicated via orthology, IEA based on CRP (Hsa)
- apcs.3: implicated via orthology, IEA based on CRP (Hsa) | marker via orthology, IEA based on CRP (Hsa)
- apoa1: marker via orthology, IEA based on APOA1 (Hsa)
- apob: marker via orthology, IEA based on APOB (Hsa)
- apoc1: marker via orthology, IEA based on APOC1 (Hsa)
- apoe: implicated via orthology, IEA based on APOE (Hsa)
- apoh: marker via orthology, IEA based on APOH (Hsa)
- apol3: implicated via orthology, IEA based on apol1 (Dre)
- apol6: implicated via orthology, IEA based on apol1 (Dre)
- apold1: implicated via orthology, IEA based on apol1 (Dre)
- aqp2: marker via orthology, IEA based on AQP2 (Hsa)
- aqp2l: marker via orthology, IEA based on AQP2 (Hsa)
- arid1b: marker via orthology, IEA based on ARID1B (Hsa)
- atp5f1b: implicated via orthology, IEA based on Atp5f1b (Rno)
- azgp1 (provisional): implicated via orthology, IEA based on HFE (Hsa)
- azin1: marker via orthology, IEA based on Azin1 (Rno)
- bdnf: implicated via orthology, IEA based on Bdnf (Rno)
- becn1: marker via orthology, IEA based on Becn1 (Rno)
- bglap: marker via orthology, IEA based on BGLAP (Hsa)
- birc5: marker via orthology, IEA based on BIRC5 (Hsa)
- bmp7: marker via orthology, IEA based on Bmp7 (Rno)
- c3: marker via orthology, IEA based on C3 (Rno)
- c5: marker via orthology, IEA based on C5 (Rno)
- cacna1g: marker via orthology, IEA based on Cacna1g (Rno)
- cacna1s: marker via orthology, IEA based on Cacna1s (Rno)
- camk2a: marker via orthology, IEA based on Camk2a (Rno)
- capn10: marker via orthology, IEA based on Capn10 (Rno)
- casp1: marker via orthology, IEA based on Casp12 (Rno)
- casp10: marker via orthology, IEA based on Casp8 (Rno)
- casp3.2: marker via orthology, IEA based on Casp3 (Rno)
- casp7: marker via orthology, IEA based on Casp7 (Rno)
- casp8 (caspase 8): marker via orthology, IEA based on Casp8 (Rno)
- casp9: marker via orthology, IEA based on Casp9 (Rno)
- cat: implicated via orthology, IEA based on Cat (Rno)
- cat.2: implicated via orthology, IEA based on Cat (Rno)
- cat.3: implicated via orthology, IEA based on Cat (Rno)
- cav1: marker via orthology, IEA based on CAV1 (Hsa)
- ccl20 (C-C motif chemokine ligand 20): marker via orthology, IEA based on Ccl20 (Rno)
- ccl20.2: marker via orthology, IEA based on Ccl20 (Rno)
- ccl20a: marker via orthology, IEA based on Ccl20 (Rno)
- ccl5: implicated via orthology, IEA based on CCL5 (Hsa); IEA based on Ccl5 (Rno) | marker via orthology, IEA based on CCL5 (Hsa), Ccl5 (Rno)
- ccn2: marker via orthology, IEA based on Ccn2 (Rno)
- ccne1: marker via orthology, IEA based on Ccne1 (Rno)
- ccr2: implicated via orthology, IEA based on CCR5 (Hsa); IEA based on CCR2 (Hsa), CCR5 (Hsa)
- cd247: implicated via orthology, IEA based on Cd247 (Rno)
- cd36: marker via orthology, IEA based on Cd36 (Rno)
- cd36l: marker via orthology, IEA based on Cd36 (Rno)
- cd40lg: marker via orthology, IEA based on CD40LG (Hsa)
- cdc42: implicated via orthology, IEA based on Cdc42 (Dme)
- cdkn1b: marker via orthology, IEA based on Cdkn1b (Rno)
- cdkn2b: implicated via orthology, IEA based on CDKN2A (Hsa)
- cep290: implicated via orthology, IEA based on CEP290 (Hsa)
- cfh: implicated via orthology, IEA based on CFH (Hsa)
- cfl1: marker via orthology, IEA based on Cfl1 (Rno)
- chek2: marker via orthology, IEA based on Chek2 (Rno)
- clu: marker via orthology, IEA based on Clu (Rno)
- cndp1: implicated via orthology, IEA based on CNDP1 (Hsa)
- col1a1: marker via orthology, IEA based on Col1a1 (Rno)
- col1a2: marker via orthology, IEA based on COL1A2 (Hsa)
- col4a1: implicated via orthology, IEA based on Col4a1 (Mmu)
- col6a3: marker via orthology, IEA based on COL6A3 (Hsa)
- cpb2: marker via orthology, IEA based on CPB2 (Hsa) | implicated via orthology, IEA based on CPB2 (Hsa)
- creb1: marker via orthology, IEA based on Creb1 (Rno)
- crp.1: implicated via orthology, IEA based on CRP (Hsa) | marker via orthology, IEA based on CRP (Hsa)
- crp.2: implicated via orthology, IEA based on CRP (Hsa) | marker via orthology, IEA based on CRP (Hsa)
- csf1r (colony stimulating factor 1 receptor): marker via orthology, IEA based on Csf1r (Rno)
- cst8: marker via orthology, IEA based on CST3 (Hsa), Cst3 (Rno); IEA based on CST3 (Hsa)
- ctla4: implicated via orthology, IEA based on CTLA4 (Hsa) | marker via orthology, IEA based on CTLA4 (Hsa)
- cubn: implicated via orthology, IEA based on Cubn (Dme) | marker via orthology, IEA based on Cubn (Rno)
- cxcl10: marker via orthology, IEA based on CXCL10 (Hsa)
- cxcl9: marker via orthology, IEA based on CXCL10 (Hsa)
- cyba: implicated via orthology, IEA based on CYBA (Hsa)
- cygb (cytoglobin): marker via orthology, IEA based on Cygb (Rno)
- cyp11b1: implicated via orthology, IEA based on CYP11B2 (Hsa)
- cyp19a1: implicated via orthology, IEA based on Cyp19a1 (Rno)
- cyp24a1: marker via orthology, IEA based on Cyp24a1 (Rno)
- cyp27b1: marker via orthology, IEA based on Cyp27b1 (Rno)
- dcn: marker via orthology, IEA based on DCN (Hsa)
- dkk1: implicated via orthology, IEA based on Dkk1 (Rno)
- dlg1 (discs, large homolog 1): implicated via orthology, IEA based on dlg1 (Dme)
- dlg2: implicated via orthology, IEA based on dlg1 (Dme)
- dlg3: implicated via orthology, IEA based on dlg1 (Dme)
- dlg4: implicated via orthology, IEA based on dlg1 (Dme)
- edn1: marker via orthology, IEA based on EDN1 (Hsa)
- ednra: implicated via orthology, IEA based on Ednra (Rno)
- egf: marker via orthology, IEA based on EGF (Hsa)
- eng: marker via orthology, IEA based on ENG (Hsa)
- enpp1: implicated via orthology, IEA based on ENPP1 (Hsa)
- ep300: marker via orthology, IEA based on Ep300 (Rno)
- epas1: marker via orthology, IEA based on Epas1 (Rno)
- epo (erythropoietin): implicated via orthology, IEA based on EPO (Hsa)
- erbb2: implicated via orthology, IEA based on ERBB2 (Hsa)
- errfi1: marker via orthology, IEA based on Errfi1 (Rno)
- esr1: marker via orthology, IEA based on Esr1 (Rno) | implicated via orthology, IEA based on ESR1 (Hsa)
- exoc3l2: implicated via orthology, IEA based on EXOC3L2 (Hsa)
- f2: marker via orthology, IEA based on F2 (Hsa)
- f3: marker via orthology, IEA based on F3 (Hsa)
- f7: marker via orthology, IEA based on F7 (Hsa)
- fabp2: implicated via orthology, IEA based on FABP2 (Hsa)
- fas: marker via orthology, IEA based on FAS (Hsa), Fas (Rno)
- faslg (Fas ligand): marker via orthology, IEA based on FASLG (Hsa)
- fgf2: marker via orthology, IEA based on FGF2 (Hsa)
- fgf23: marker via orthology, IEA based on Fgf23 (Rno)
- fgf23.2: marker via orthology, IEA based on Fgf23 (Rno)
- fmod: marker via orthology, IEA based on FMOD (Hsa)
- fn1: marker via orthology, IEA based on FN1 (Hsa), Fn1 (Rno)
- frem1: implicated via orthology, IEA based on FREM1 (Hsa)
- fto: implicated via orthology, IEA based on FTO (Hsa)
- fuca1 (alpha-L-fucosidase 1): marker via orthology, IEA based on FUCA1 (Hsa)
- g6pd: marker via orthology, IEA based on G6pd (Rno)
- gatm: marker via orthology, IEA based on Gatm (Rno)
- gc: marker via orthology, IEA based on Gc (Rno)
- gfpt1: marker via orthology, IEA based on GFPT1 (Hsa)
- gfpt2: implicated via orthology, IEA based on GFPT2 (Hsa)
- ghr: marker via orthology, IEA based on Ghr (Rno)
- gipr: implicated via orthology, IEA based on GIPR (Hsa)
- glo1: implicated via orthology, IEA based on GLO1 (Hsa)
- gpx1: implicated via orthology, IEA based on GPX1 (Hsa) | marker via orthology, IEA based on Gpx1 (Rno)
- gpx3: marker via orthology, IEA based on GPX3 (Hsa), Gpx3 (Rno)
- grk3: marker via orthology, IEA based on Grk3 (Rno)
- grk4: marker via orthology, IEA based on Grk4 (Rno)
- grk6: marker via orthology, IEA based on Grk6 (Rno)
- gsk3b (glycogen synthase kinase 3 beta): implicated via orthology, IEA based on Gsk3b (Rno)
- gsr: marker via orthology, IEA based on GSR (Hsa), Gsr (Rno)
- gstm1: implicated via orthology, IEA based on GSTM1 (Hsa)
- gstt1: implicated via orthology, IEA based on GSTT1 (Hsa)
- has2: marker via orthology, IEA based on Has2 (Rno)
- hdac2: marker via orthology, IEA based on HDAC2 (Hsa), Hdac2 (Rno)
- hdac4: implicated via orthology, IEA based on Hdac4 (Rno) | marker via orthology, IEA based on HDAC4 (Hsa), Hdac4 (Rno)
- hdac5: marker via orthology, IEA based on HDAC5 (Hsa), Hdac5 (Rno)
- hgf: implicated via orthology, IEA based on HGF (Hsa)
- hif1a: marker via orthology, IEA based on Hif1a (Rno)
- hmox1: marker via orthology, IEA based on Hmox1 (Rno)
- hnf1a (HNF1 homeobox A): marker via orthology, IEA based on Hnf1a (Rno)
- hnf1b: implicated via orthology, IEA based on HNF1B (Hsa)
- hnf4a (hepatocyte nuclear factor 4 alpha): marker via orthology, IEA based on Hnf4a (Rno)
- hsd11b1: implicated via orthology, IEA based on HSD11B1 (Hsa)
- hsp70: implicated via orthology, IEA based on HSPA1A (Hsa), HSPA1B (Hsa)
- hspa1b: implicated via orthology, IEA based on HSPA1A (Hsa), HSPA1B (Hsa)
- hspa1l: implicated via orthology, IEA based on HSPA1A (Hsa), HSPA1B (Hsa)
- hspa5: marker via orthology, IEA based on Hspa5 (Rno)
- hspa8: marker via orthology, IEA based on HSPA8 (Hsa)
- hspb1: marker via orthology, IEA based on HSPB1 (Hsa), Hspb1 (Rno)
- htr2a: implicated via orthology, IEA based on HTR2A (Hsa), Htr2a (Rno)
- ift56: implicated via orthology, IEA based on IFT56 (Hsa)
- igf1: marker via orthology, IEA based on IGF1 (Hsa), Igf1 (Rno)
- igf1r: marker via orthology, IEA based on Igf1r (Rno)
- igf2: marker via orthology, IEA based on Igf2 (Rno) | implicated via orthology, IEA based on IGF2 (Hsa)
- igfbp1: implicated via orthology, IEA based on IGFBP1 (Hsa)
- il10: implicated via orthology, IEA based on IL10 (Hsa)
- il1b: implicated via orthology, IEA based on Il1b (Rno)
- il6: implicated via orthology, IEA based on IL6 (Hsa); IEA based on IL6 (Hsa), Il6 (Rno)
- ins: implicated via orthology, IEA based on Ins2 (Rno)
- irs2: marker via orthology, IEA based on IRS2 (Hsa)
- itga2: implicated via orthology, IEA based on ITGA2 (Hsa)
- itgb2: marker via orthology, IEA based on ITGB2 (Hsa)
- itpr1: marker via orthology, IEA based on Itpr1 (Rno)
- jak2 (Janus kinase 2 (a protein tyrosine kinase)): implicated via orthology, IEA based on Jak2 (Rno)
- kdrl (kinase insert domain receptor like): marker via orthology, IEA based on FLT1 (Hsa)
- keap1: implicated via orthology, IEA based on Keap1 (Rno)
- kirrel1 (kirre like nephrin family adhesion molecule 1): implicated via orthology, IEA based on kirre (Dme)
- kirrel2: implicated via orthology, IEA based on kirre (Dme)
- kirrel3: implicated via orthology, IEA based on kirre (Dme)
- kl: implicated via orthology, IEA based on klo-1 (Cel), klo-2 (Cel) | marker via orthology, IEA based on Kl (Rno)
- klb: implicated via orthology, IEA based on klo-1 (Cel), klo-2 (Cel)
- klkb1: marker via orthology, IEA based on KLKB1 (Hsa)
- kng1: implicated via orthology, IEA based on KNG1 (Hsa)
- kras: implicated via orthology, IEA based on Kras (Rno)
- lct.2 (lactase, gene 2): implicated via orthology, IEA based on klo-1 (Cel), klo-2 (Cel)
- lctl: implicated via orthology, IEA based on klo-1 (Cel), klo-2 (Cel)
- lepr: implicated via orthology, IEA based on Lepr (Rno)
- lipc: implicated via orthology, IEA based on LIPC (Hsa)
- lmna: implicated via orthology, IEA based on LMNA (Hsa)
- lnpep: marker via orthology, IEA based on LNPEP (Hsa)
- LOC100485189: implicated via orthology, IEA based on KLK1 (Hsa)
- LOC100485347: implicated via orthology, IEA based on KLK1 (Hsa)
- LOC100485927: marker via orthology, IEA based on Tlr2 (Rno)
- LOC100487533: implicated via orthology, IEA based on KLK1 (Hsa)
- LOC100488536: marker via orthology, IEA based on HAVCR1 (Hsa)
- LOC100489735: marker via orthology, IEA based on MMP3 (Hsa)
- LOC100490728: implicated via orthology, IEA based on HFE (Hsa)
- LOC100491214: marker via orthology, IEA based on MMP3 (Hsa) | implicated via orthology, IEA based on MMP12 (Hsa)
- LOC100491469: implicated via orthology, IEA based on Src64B (Dme)
- LOC100491547 (matrix metalloproteinase-18): implicated via orthology, IEA based on MMP12 (Hsa)
- LOC100491968: marker via orthology, IEA based on C3 (Rno)
- LOC100492134: marker via orthology, IEA based on C3 (Rno)
- LOC100492966: marker via orthology, IEA based on C3 (Rno)
- LOC100494223: marker via orthology, IEA based on S100b (Rno)
- LOC100494743: marker via orthology, IEA based on ICAM1 (Hsa) | implicated via orthology, IEA based on ICAM1 (Hsa), Icam1 (Rno)
- LOC100494903: implicated via orthology, IEA based on ICAM1 (Hsa), Icam1 (Rno) | marker via orthology, IEA based on ICAM1 (Hsa)
- LOC100495918: marker via orthology, IEA based on NPPB (Hsa)
- LOC100497496: implicated via orthology, IEA based on CFH (Hsa)
- LOC100497762: marker via orthology, IEA based on C3 (Rno)
- LOC100497914: marker via orthology, IEA based on C3 (Rno)
- LOC100498083 (trypsin): marker via orthology, IEA based on PRSS1 (Hsa), PRSS2 (Hsa)
- LOC100498318: marker via orthology, IEA based on CST3 (Hsa)
- LOC101730424 (apolipoprotein L6): implicated via orthology, IEA based on apol1 (Dre)
- LOC101730924: marker via orthology, IEA based on PRSS1 (Hsa), PRSS2 (Hsa)
- LOC101730988: marker via orthology, IEA based on PRSS1 (Hsa), PRSS2 (Hsa)
- LOC101731793: implicated via orthology, IEA based on Umod (Mmu)
- LOC101732468: marker via orthology, IEA based on HAVCR1 (Hsa)
- LOC101734099: marker via orthology, IEA based on C3 (Rno)
- LOC101734993 (apolipoprotein L3-like): implicated via orthology, IEA based on apol1 (Dre)
- LOC105945483: implicated via orthology, IEA based on CYP2J2 (Hsa)
- LOC105945797: marker via orthology, IEA based on PRSS1 (Hsa), PRSS2 (Hsa)
- LOC105946938 (interleukin-1 beta-like): implicated via orthology, IEA based on Il1b (Rno)
- LOC108644500: implicated via orthology, IEA based on Icam1 (Rno)
- LOC108646250: marker via orthology, IEA based on C3 (Rno)
- LOC116406450: marker via orthology, IEA based on PRSS1 (Hsa), PRSS2 (Hsa)
- LOC116407732: implicated via orthology, IEA based on Umod (Mmu)
- LOC116407809: implicated via orthology, IEA based on Umod (Mmu)
- LOC116407810: implicated via orthology, IEA based on Umod (Mmu)
- LOC116407811: implicated via orthology, IEA based on Umod (Mmu)
- LOC116407812: implicated via orthology, IEA based on Umod (Mmu)
- LOC116408818: implicated via orthology, IEA based on PTH (Hsa)
- LOC116412104: marker via orthology, IEA based on PRSS1 (Hsa), PRSS2 (Hsa)
- LOC116412105: marker via orthology, IEA based on PRSS1 (Hsa)
- LOC116412106: marker via orthology, IEA based on PRSS1 (Hsa)
- LOC496623: marker via orthology, IEA based on PRSS1 (Hsa), PRSS2 (Hsa)
- lpl: implicated via orthology, IEA based on LPL (Hsa)
- lta (lymphotoxin alpha): implicated via orthology, IEA based on LTA (Hsa)
- ltc4s: marker via orthology, IEA based on Ltc4s (Rno)
- ltc4s.2: marker via orthology, IEA based on Ltc4s (Rno)
- mapk1 (mitogen-activated protein kinase 1): marker via orthology, IEA based on MAPK1 (Hsa)
- met: implicated via orthology, IEA based on MET (Hsa)
- mfn2: marker via orthology, IEA based on Mfn2 (Rno)
- mhc1-uaa (major histocompatibility complex, class I, UA alpha chain): marker via orthology, IEA based on HLA-B (Hsa) | implicated via orthology, IEA based on HFE (Hsa)
- mhc1-uba1.2: implicated via orthology, IEA based on HFE (Hsa)
- mhc1-uba12: implicated via orthology, IEA based on HFE (Hsa)
- mhc1-uba13: implicated via orthology, IEA based on HFE (Hsa)
- mhc1-uba13.2: implicated via orthology, IEA based on HFE (Hsa)
- mhc1-uba13.3: implicated via orthology, IEA based on HFE (Hsa)
- mhc1-uba13.4: implicated via orthology, IEA based on HFE (Hsa)
- mhc1-uba14: implicated via orthology, IEA based on HFE (Hsa)
- mhc1-uba15: implicated via orthology, IEA based on HFE (Hsa)
- mhc1-uba16: implicated via orthology, IEA based on HFE (Hsa)
- mhc1-uba16.2: implicated via orthology, IEA based on HFE (Hsa)
- mhc1-uba16.3: implicated via orthology, IEA based on HFE (Hsa)
- mhc1-uba2.2: implicated via orthology, IEA based on HFE (Hsa)
- mhc1-uba4: implicated via orthology, IEA based on HFE (Hsa)
- mhc1-uba5: implicated via orthology, IEA based on HFE (Hsa)
- mhc1-uba6: implicated via orthology, IEA based on HFE (Hsa)
- mhc1-uba7.2: implicated via orthology, IEA based on HFE (Hsa)
- mhc1-uba7.3: implicated via orthology, IEA based on HFE (Hsa)
- mhc1-uba7.4: implicated via orthology, IEA based on HFE (Hsa)
- mhc1-uba7.5: implicated via orthology, IEA based on HFE (Hsa)
- mhc1-uba7.6: implicated via orthology, IEA based on HFE (Hsa)
- mhc1-uca: implicated via orthology, IEA based on HFE (Hsa) | marker via orthology, IEA based on HLA-B (Hsa)
- mhc1-uda: implicated via orthology, IEA based on HFE (Hsa)
- mhc2-daa: marker via orthology, IEA based on HLA-DRA (Hsa)
- mhc2-dab (major histocompatibility complex, class II, DA beta): marker via orthology, IEA based on HLA-DPB1 (Hsa)
- mhc2-dma: marker via orthology, IEA based on HLA-DMA (Hsa)
- mhc2-dmb: marker via orthology, IEA based on HLA-DMB (Hsa)
- mif: marker via orthology, IEA based on Mif (Rno)
- mki67: marker via orthology, IEA based on Mki67 (Rno)
- mllt3: marker via orthology, IEA based on Mllt3 (Rno)
- mlxipl: marker via orthology, IEA based on Mlxipl (Rno)
- mmp1: implicated via orthology, IEA based on MMP1 (Hsa)
- mmp2: implicated via orthology, IEA based on Mmp2 (Rno) | marker via orthology, IEA based on Mmp2 (Rno)
- mmp9.2: implicated via orthology, IEA based on MMP9 (Hsa) | marker via orthology, IEA based on Mmp9 (Rno)
- mr1l: implicated via orthology, IEA based on HFE (Hsa)
- mthfr: implicated via orthology, IEA based on MTHFR (Hsa)
- mtor: implicated via orthology, IEA based on MTOR (Hsa), Mtor (Rno); IEA based on MTOR (Hsa)
- mtrr: implicated via orthology, IEA based on MTRR (Hsa)
- myh9: implicated via orthology, IEA based on myh9a (Dre) | marker via orthology, IEA based on MYH9 (Hsa)
- ndufs3: marker via orthology, IEA based on Ndufs3 (Rno)
- nfatc1: marker via orthology, IEA based on Nfatc1 (Rno)
- nfe2l2: implicated via orthology, IEA based on Nfe2l2 (Rno)
- nos1: implicated via orthology, IEA based on Nos1 (Rno)
- nos2: marker via orthology, IEA based on Nos2 (Rno)
- nos3: implicated via orthology, IEA based on NOS3 (Hsa) | marker via orthology, IEA based on Nos3 (Rno)
- notch4: marker via orthology, IEA based on NOTCH4 (Hsa), Notch4 (Rno)
- nox4: implicated via orthology, IEA based on Nox4 (Rno)
- nphs1: implicated via orthology, IEA based on sns (Dme) | marker via orthology, IEA based on Nphs1 (Rno)
- nppa: marker via orthology, IEA based on NPPA (Hsa), Nppa (Rno) | implicated via orthology, IEA based on NPPA (Hsa)
- nqo1 (NAD(P)H dehydrogenase, quinone 1): marker via orthology, IEA based on Nqo1 (Rno)
- ntrk2: implicated via orthology, IEA based on Ntrk2 (Rno)
- pals1: implicated via orthology, IEA based on sdt (Dme)
- pax2 (paired box 2): marker via orthology, IEA based on Pax2 (Rno)
- pdgfa: marker via orthology, IEA based on PDGFA (Hsa)
- pdgfb: marker via orthology, IEA based on PDGFB (Hsa)
- pdgfra: marker via orthology, IEA based on PDGFRA (Hsa)
- pdgfrb: marker via orthology, IEA based on PDGFRB (Hsa)
- pecam1 (platelet and endothelial cell adhesion molecule 1): marker via orthology, IEA based on PECAM1 (Hsa)
- plat: marker via orthology, IEA based on PLAT (Hsa)
- pon2: implicated via orthology, IEA based on PON1 (Hsa); IEA based on PON1 (Hsa), PON2 (Hsa)
- pparg: implicated via orthology, IEA based on Pparg (Rno)
- ppargc1a (PPARG coactivator 1 alpha): implicated via orthology, IEA based on PPARGC1A (Hsa)
- ppp3ca: marker via orthology, IEA based on Ppp3ca (Rno)
- prkcb: marker via orthology, IEA based on PRKCB (Hsa) | implicated via orthology, IEA based on Prkcb (Rno)
- prmt1 (protein arginine methyltransferase 1): marker via orthology, IEA based on Prmt1 (Rno)
- pros1: marker via orthology, IEA based on PROS1 (Hsa), Pros1 (Rno) | implicated via orthology, IEA based on PROS1 (Hsa)
- prss1: marker via orthology, IEA based on PRSS1 (Hsa), PRSS2 (Hsa)
- prss2: marker via orthology, IEA based on PRSS1 (Hsa), PRSS2 (Hsa)
- pten: marker via orthology, IEA based on Pten (Rno)
- ptgds: marker via orthology, IEA based on LCN2 (Hsa); IEA based on LCN2 (Hsa), Lcn2 (Rno)
- ptgs2: implicated via orthology, IEA based on Ptgs2 (Rno)
- ptk6: implicated via orthology, IEA based on Src64B (Dme)
- rab5a: implicated via orthology, IEA based on Rab5 (Dme)
- rab5b: implicated via orthology, IEA based on Rab5 (Dme)
- rab5c: implicated via orthology, IEA based on Rab5 (Dme)
- rab5d: implicated via orthology, IEA based on Rab5 (Dme)
- rac1 (Rac family small GTPase 1): implicated via orthology, IEA based on Rac1 (Dme)
- rac2: implicated via orthology, IEA based on Rac1 (Dme)
- rac3: implicated via orthology, IEA based on Rac1 (Dme)
- ramp2: marker via orthology, IEA based on Ramp2 (Rno)
- rap1a: marker via orthology, IEA based on Rap1a (Rno)
- rbp4: marker via orthology, IEA based on RBP4 (Hsa)
- relb (v-rel avian reticuloendotheliosis viral oncogene homolog B): implicated via orthology, IEA based on Relb (Rno)
- ren: implicated via orthology, IEA based on REN (Hsa), Ren (Rno)
- retn.3: marker via orthology, IEA based on RETN (Hsa)
- rhoa.2: marker via orthology, IEA based on RHOA (Hsa)
- rhoc: marker via orthology, IEA based on RHOA (Hsa)
- robo1: implicated via orthology, IEA based on ROBO1 (Hsa)
- runx2: marker via orthology, IEA based on Runx2 (Rno)
- ryr1: marker via orthology, IEA based on Ryr1 (Rno)
- sell: marker via orthology, IEA based on SELP (Hsa)
- selp: marker via orthology, IEA based on Selp (Rno); IEA based on SELP (Hsa)
- serpinb4: implicated via orthology, IEA based on SERPINB7 (Hsa)
- serpine1: marker via orthology, IEA based on SERPINE1 (Hsa), Serpine1 (Rno) | implicated via orthology, IEA based on Serpine1 (Rno)
- serpinf1: marker via orthology, IEA based on SERPINF1 (Hsa), Serpinf1 (Rno) | implicated via orthology, IEA based on SERPINF1 (Hsa)
- slc2a1: implicated via orthology, IEA based on SLC2A1 (Hsa) | marker via orthology, IEA based on Slc2a1 (Rno)
- smad6: marker via orthology, IEA based on Smad6 (Rno)
- socs1: implicated via orthology, IEA based on Socs1 (Rno)
- sod1: implicated via orthology, IEA based on SOD1 (Hsa)
- sod2: implicated via orthology, IEA based on SOD2 (Hsa)
- sparc: marker via orthology, IEA based on Sparc (Rno)
- srebf1: marker via orthology, IEA based on Srebf1 (Rno) | implicated via orthology, IEA based on SREBF1 (Hsa)
- srebf2: marker via orthology, IEA based on Srebf2 (Rno)
- stat3: implicated via orthology, IEA based on Stat3 (Rno)
- stat3.2: implicated via orthology, IEA based on Stat3 (Rno)
- stom: implicated via orthology, IEA based on Mec2 (Dme)
- stoml3 (stomatin like 3): implicated via orthology, IEA based on Mec2 (Dme)
- svep1l: implicated via orthology, IEA based on CFH (Hsa)
- tcf7l2 (transcription factor 7 like 2): implicated via orthology, IEA based on TCF7L2 (Hsa)
- tf: implicated via orthology, IEA based on Tf (Rno)
- tgfb1: marker via orthology, IEA based on Tgfb1 (Rno)
- tgfbi: marker via orthology, IEA based on Tgfbi (Rno)
- tgfbr1: marker via orthology, IEA based on Tgfbr1 (Rno)
- tgfbr2: marker via orthology, IEA based on Tgfbr2 (Rno)
- tgif1: marker via orthology, IEA based on Tgif1 (Rno)
- timd4: marker via orthology, IEA based on HAVCR1 (Hsa)
- timp2: marker via orthology, IEA based on Timp2 (Rno)
- timp3: implicated via orthology, IEA based on TIMP3 (Hsa)
- tlr2: marker via orthology, IEA based on Tlr2 (Rno)
- tnf: marker via orthology, IEA based on TNF (Hsa), Tnf (Rno)
- tnfrsf10b: marker via orthology, IEA based on TNFRSF10A (Hsa)
- tnfrsf11b: marker via orthology, IEA based on TNFRSF11B (Hsa)
- tnfrsf1a (TNF receptor superfamily member 1A): marker via orthology, IEA based on TNFRSF1A (Hsa)
- tnfsf10: marker via orthology, IEA based on TNFSF10 (Hsa)
- top2a: marker via orthology, IEA based on TOP2A (Hsa)
- tp53: marker via orthology, IEA based on Tp53 (Rno)
- trpa1: implicated via orthology, IEA based on TRPA1 (Hsa)
- trpc1: marker via orthology, IEA based on Trpc1 (Rno)
- trpc6: implicated via orthology, IEA based on Trpc6 (Rno)
- try10: marker via orthology, IEA based on PRSS1 (Hsa), PRSS2 (Hsa)
- uba52: marker via orthology, IEA based on UBA52 (Hsa)
- ucp1: implicated via orthology, IEA based on UCP1 (Hsa)
- umod.3 (uromodulin (uromucoid, Tamm-Horsfall glycoprotein), gene 3): implicated via orthology, IEA based on Umod (Mmu)
- uts2: marker via orthology, IEA based on UTS2 (Hsa), Uts2 (Rno); IEA based on UTS2 (Hsa)
- uts2r: marker via orthology, IEA based on UTS2R (Hsa), Uts2r (Rno)
- uts2rl: marker via orthology, IEA based on UTS2R (Hsa)
- uts2rl3: marker via orthology, IEA based on UTS2R (Hsa)
- vangl2: marker via orthology, IEA based on VANGL2 (Hsa)
- vcam1: marker via orthology, IEA based on VCAM1 (Hsa), Vcam1 (Rno)
- vdr: marker via orthology, IEA based on Vdr (Rno)
- vegfa: marker via orthology, IEA based on VEGFA (Hsa)
- vegfb: marker via orthology, IEA based on VEGFA (Hsa)
- vhl: marker via orthology, IEA based on Vhl (Rno)
- vps33b: implicated via orthology, IEA based on VPS33B (Hsa)
- vtn: marker via orthology, IEA based on Vtn (Rno)
- vwf: marker via orthology, IEA based on VWF (Hsa)
- wnt4: implicated via orthology, IEA based on WNT4 (Hsa)
- XB22062350: implicated via orthology, IEA based on NAT2 (Hsa)
- XB5728872: marker via orthology, IEA based on Cst3 (Rno)
- XB5857568: marker via orthology, IEA based on APOA1 (Hsa)
- XB990108: marker via orthology, IEA based on CST3 (Hsa), Cst3 (Rno); IEA based on CST3 (Hsa)
- xdh: implicated via orthology, IEA based on Xdh (Rno)
- xylt1: marker via orthology, IEA based on Xylt1 (Rno) | implicated via orthology, IEA based on XYLT1 (Hsa)
- zmym2: implicated via orthology, IEA based on ZMYM2 (Hsa)
